Set: 15459216-TableA2f
Species: Homo sapiens
Database: Harmonizome dataset GeneSigDB Published Gene Signatures
Study: PMID:15459216
Link: http://genesigdb.org/genesigdb/signaturedetail.jsp?signatureId=15459216-TableA2f
Set type: PubMedID
Association: gene-PubMedID associations by PubMedID of publication reporting gene signature
Measurement: association by data aggregation

Genes (113):
ABCA5, ADIPOR2, AKT3, ANAPC5, ANKLE2, APOD, ARF3, ARHGDIB, ARPC3, ASMTL, ATP2A1, ATP2B1, ATP5MC2, ATXN2, ATXN7L3B, BCL7A, BLOC1S1, C2CD5, CD300C, CDKN1B, CELSR3, CKAP4, CMC4, CS, CTR9,
DAZAP2, DCTD, DCTN3, DDX11, DGKA, DNM1L, DYRK2, EIF4B, EP400, ERC1, FOXJ2, FUBP1, GAB2, GIT2, GLRX, GOLGA3, GPX7, HECTD4, HIP1R, HRK, HSP90B1, IGSF3, INHA, INPP5F, IRAK3,
JCHAIN, KCNQ1, KDM5A, LBR, LDHB, LTA4H, M6PR, MAN2A2, MAP4K4, MCRS1, MDC1, MLF2, MLXIP, MOXD1, MTMR11, MYF6, NAP1L1, NCKAP1L, NEK3, NR2C1, OGT, OS9, PAN2, PARP2, PFN2,
PIP5K1B, PMF1, PPP1R12A, PTPN11, PTPN7, PWP1, R3HDM2, RAB5B, RAP1B, RASGRF1, RASGRP2, RECQL, RNFT2, RPL14, RRAGA, SCAF11, SH2B3, SHMT2, SLC2A5, SLC7A7, SMAD3, SNRPF, SRSF9, ST7, TAOK3,
TARBP2, TBC1D9, TCEAL1, TCEAL4, TIMELESS, TMBIM6, TRIO, TSG101, UBE2D2, UBE2N, VCL, WASHC4, ZBTB16
